acyl-CoA hydrolase activity
Sus scrofa, Gene Ontology annotations

Catalysis of the reaction: an acyl-CoA + H2O = a carboxylate + CoA + H+.

Identifier: GO:0016289
Parent terms: is a thiolester hydrolase activity; is a deacylase activity
Child terms with annotated genes: acetyl-CoA hydrolase activity (2); succinyl-CoA hydrolase activity (1); choloyl-CoA hydrolase activity (1); acetoacetyl-CoA hydrolase activity (1); fatty acyl-CoA hydrolase activity (23); hydroxymethylglutaryl-CoA hydrolase activity (1)
Aspect: molecular function
Evidence codes: IEA electronic annotation

Genes annotated directly (1):
- CLYBL (citramalyl-CoA lyase): enables, IEA

Further genes annotated to more specific terms (24):
BAAT, PLA2G6, ACSBG2, A0A286ZVQ0, DESI1, ACOT9, HIBCH, ACOT8, PPT2, ACOT11, I3L7X7, HADHA, ABCD1, THEM5, ABCD3, LOC100515185, ACOT13, ACOT7, ACOT12, ACOT6, DESI2, CLN5, MBLAC2, ABCD2
